Organism: Homo sapiens
Source: Harmonizome dataset GeneRIF Biological Term Annotations
Set type: biological term
Association: gene-biological term associations from literature-supported statements describing functions of genes
Measurement: association by literature curation

Genes (31):
DKK2, MMP14, NFKB1, CXCL13, FRZB, TNFSF11, ZDHHC9, IGF1R, SOST, MMP13, TNFRSF11A, CXCR4, MAPKAP1, MMP2, BTK, TNF, TNFRSF11B, CXCL12, IL6, ADIPOQ, INHBA, NLRP3, CALCA, CCL3, RUNX2,
IL1RN, AKT1, CXCL8, IL11, CITED2, MIR30A

Set: osteolysis
Osteolysis refers to the destruction of bone through bone resorption with removal or loss of calcium. (Human Phenotype Ontology, HP_0002797)
